ARL8A (Homo sapiens): relations recorded in curated interaction databases

ARL8A interacts with ALPI (BioGRID) [PMID 33961781]; ANKRD28 (BioGRID) [PMID 35844135]; ARL8B (BioGRID) [PMID 33961781, 35271311]; ARPC1A (BioGRID) [PMID 35271311]; ATRIP (BioGRID) [PMID 33961781]; BAIAP2 (BioGRID) [PMID 35271311]; BIRC3 (BioGRID) [PMID 30948266]; BLTP3A (BioGRID) [PMID 35844135]; BLTP3B (BioGRID) [PMID 35844135]; BSG (BioGRID) [PMID 33961781]; CDC34 (BioGRID) [PMID 29564676]; CLASP1 (BioGRID) [PMID 35271311]; COLEC10 (BioGRID) [PMID 26186194]; CTDSP2 (BioGRID) [PMID 35844135]; DDX41 (BioGRID) [PMID 33961781]; DHRS3 (BioGRID) [PMID 33961781]; DNAJC13 (BioGRID) [PMID 33961781]; EDC3 (BioGRID) [PMID 35844135]; ELOB (BioGRID) [PMID 11994304]; ELOC (BioGRID) [PMID 11994304]; ESR2 (BioGRID) [PMID 29509190]; EZH2 (BioGRID) [PMID 36517590]; FZR1 (BioGRID) [PMID 33306668]; GATAD1 (BioGRID) [PMID 35271311]; GHITM (BioGRID) [PMID 33961781].
ARL8A interacts with GNAI2 (IntAct/BioGRID) [PMID 26186194, 28514442]; GRIPAP1 (BioGRID) [PMID 35844135]; HDDC3 (BioGRID) [PMID 33961781]; IGF2R (BioGRID) [PMID 35844135]; INS (BioGRID) [PMID 32457219]; ITGB1 (BioGRID) [PMID 35844135]; KIF20A (BioGRID) [PMID 35844135]; KIF3A (IntAct/BioGRID) [PMID 28514442]; LAMP1 (BioGRID) [PMID 35271311]; LAMP3 (IntAct/BioGRID) [PMID 28514442]; LAMTOR1 (BioGRID) [PMID 35844135]; LIPG (IntAct/BioGRID) [PMID 28514442]; LITAF (IntAct/BioGRID) [PMID 28514442]; MAPT (IntAct) [PMID 35063084]; MARK2 (BioGRID) [PMID 35271311]; MOCOS (IntAct/BioGRID) [PMID 32296183, 33961781]; MYO6 (BioGRID) [PMID 35271311, 35844135]; NCL (BioGRID) [PMID 35844135]; NPC1 (BioGRID) [PMID 33144569]; NR3C1 (BioGRID) [PMID 31182584]; NT5E (IntAct/BioGRID) [PMID 26186194, 28514442]; NTNG1 (BioGRID) [PMID 33961781]; NUBP2 (BioGRID) [PMID 33961781]; NUP98 (BioGRID) [PMID 35844135]; OCLN (BioGRID) [PMID 35844135].
ARL8A interacts with PLEKHA4 (BioGRID) [PMID 31091453]; PLEKHM2 (BioGRID) [PMID 35844135]; PPP1R15B (BioGRID) [PMID 35844135]; PTEN (BioGRID) [PMID 15717329]; PUF60 (IntAct/BioGRID) [PMID 25416956]; RAB33A (BioGRID) [PMID 33961781]; RAB5C (BioGRID) [PMID 26344197]; RAMP3 (BioGRID) [PMID 33961781]; RARS2 (IntAct/BioGRID) [PMID 26186194, 28514442]; RDH14 (BioGRID) [PMID 33961781]; RUFY1 (BioGRID) [PMID 35844135]; RUFY3 (BioGRID) [PMID 35844135]; SCAMP1 (BioGRID) [PMID 35844135]; SEMA4C (BioGRID) [PMID 35844135]; SLAIN2 (BioGRID) [PMID 35844135]; SLC1A1 (BioGRID) [PMID 33961781]; SOSTDC1 (BioGRID) [PMID 32801337]; SPECC1L (BioGRID) [PMID 35844135]; SPG21 (IntAct/BioGRID) [PMID 32296183, 33961781]; SPRTN (BioGRID) [PMID 33567341]; SRP68 (BioGRID) [PMID 35844135]; SYT6 (BioGRID) [PMID 33961781]; TAGLN2 (BioGRID) [PMID 26344197]; TBC1D9 (BioGRID) [PMID 33961781]; TBC1D9B (BioGRID) [PMID 33961781].
ARL8A interacts with TEX101 (IntAct) [PMID 30097533]; TKFC (BioGRID) [PMID 33961781]; TMEM192 (BioGRID) [PMID 33545068]; TRAPPC4 (BioGRID) [PMID 35271311]; TRIM67 (BioGRID) [PMID 36215168]; TTC28 (BioGRID) [PMID 35844135]; UQCRH (IntAct/BioGRID) [PMID 25416956, 32296183]; VIM (BioGRID) [PMID 35844135]; VIRMA (BioGRID) [PMID 29507755]; VPS35 (BioGRID) [PMID 35271311]; WASHC3 (BioGRID) [PMID 33961781]; YWHAB (BioGRID) [PMID 35271311]; YWHAE (BioGRID) [PMID 35271311]; YWHAG (BioGRID) [PMID 35271311]; YWHAH (BioGRID) [PMID 35271311]; YWHAQ (BioGRID) [PMID 35271311]; YWHAZ (BioGRID) [PMID 35271311]; ZC3HAV1 (BioGRID) [PMID 35844135]; ZSCAN21 (BioGRID) [PMID 33961781].